Organism: Mus musculus
Source: Gene Ontology annotations
Aspect: biological process
Evidence codes: IDA direct assay; IEA electronic annotation; ISO sequence orthology; ISS sequence or structural similarity

Genes annotated directly (4):
- Slc43a2 (solute carrier family 43, member 2): involved in, ISS; IEA; ISO
- Slc7a5 (solute carrier family 7 (cationic amino acid transporter, y+ system), member 5): involved in, ISO; IEA
- Slc43a1 (solute carrier family 43, member 1): involved in, IDA PMID:17322374; IEA; ISO
- Slc3a2: involved in, IEA; ISO

GO term: isoleucine transport
The directed movement of isoleucine, (2R*,3R*)-2-amino-3-methylpentanoic acid, into, out of or within a cell, or between cells, by means of some agent such as a transporter or pore.
Identifier: GO:0015818
Parent terms: is a branched-chain amino acid transport; is a neutral amino acid transport
